# Rarb (retinoic acid receptor, beta) (part 1 of 3)

Organism: Mus musculus
Source: UniBind robust binding sites
Method: ChIP-seq peaks with a well-placed motif match, within 1000 bases of a transcription start site; from most of the collection's experiments

Genes with a site, most supported first (8905):
Gm37329 Lypla1 Gm37988 Tcea1 Atp6v1h Rb1cc1 ENSMUSG00000090031 Pcmtd1 Rrs1 ENSMUSG00000079671 Vcpip1 Gm39590 Sgk3 Snhg6 Cspp1 Arfgef1 Prex2 Sulf1 Ncoa2 Tram1 Lactb2 Ube2w Gm38342 Eloc D030040B21Rik
Tmem70 Jph1 Mcm3 Gm20587 Efhc1 Tram2 Gm28287 Gsta3 ENSMUSG00000102766 Ogfrl1 Smap1 Lmbrd1 Phf3 Ptp4a1 Prim2 1700001G17Rik Zfp451 Imp4 Vma22 Ptpn18 Fam168b Plekhb2 Hs6st1 Arid5a Kansl3
Lman2l Cnnm4 Ankrd39 Sema4c Cox5b Actr1b Tmem131 Vwa3b Inpp4a ENSMUSG00000102231 Unc50 Coa5 Mgat4a Tsga10 Gm26805 Mrpl30 Mitd1 Eif5b Txndc9 Rev1 Mir6349 Rpl31 Tbc1d8 Cnot11 Il1r1
Mrps9 AI597479 Tgfbrap1 Uxs1 Tpp2 Poglut2 Bivm Ercc5 Wdr75 Gm18303 Slc40a1 Slc39a10 Cavin2 Nabp1 Gm17767 Myo1b Gls Nab1 Nemp2 Hibch Asnsd1 Gm28551 Asdurf Gtf3c3 Ankrd44
Sf3b1 Coq10b ENSMUSG00000103030 Mob4 Mars2 Plcl1 Satb2 1700066M21Rik 4930558J18Rik Maip1 Tyw5 Sgo2a Aox1 Aox3 Bzw1 Orc2 Gm15834 Ndufb3 Hycc2 ENSMUSG00000100202 Stradb Trak2 Tmem237 ENSMUSG00000097573 Als2
Fzd7 Nop58 Fam117b Wdr12 Nbeal1 Abi2 Raph1 Gm37121 Eef1b2 Ndufs1 Fastkd2 Mdh1b Klf7 Creb1 Ccnyl1 2810408I11Rik ENSMUSG00000102140 Fzd5 Idh1 Pikfyve Lancl1 Bard1 Atic Mreg ENSMUSG00000094050
ENSMUSG00000093956 ENSMUSG00000093843 Tmem169 Pecr Rpl37a Igfbp2 Gm29186 Tns1 Arpc2 Aamp Pnkd Ctdsp1 Cnot9 Usp37 Ttll4 Cyp27a1 Cnppd1 Retreg2 Zfand2b Abcb6 Ankzf1 Atg9a Glb1l Stk16 Tuba4a
Gm28294 Chpf Tmem198 Wdfy1 ENSMUSG00000104497 Mrpl44 Cul3 Irs1 Mff ENSMUSG00000097564 Agfg1 ENSMUSG00000093782 Gm47955 Trip12 Fbxo36 Itm2c Gpr55 2810459M11Rik Psmd1 Armc9 Nucleolin ENSMUSG00000073627 Pde6d Cops7b Dis3l2
Eif4e2 Gigyf2 Ngef Neu2 Atg16l1 Usp40 ENSMUSG00000095942 Ugt1a6b Ugt1a5 Spp2 Arl4c Sh3bp4 Agap1 Cops8 Rab17 Ube2f Scly Ilkap Per2 Ift54 Asb1 Hdac4 Ndufa10 Dusp28 Rnpepl1
5033417F24Rik Agxt Sned1 Mterf4 Gm28535 Pask Ppp1r7 Hdlbp Farp2 Stk25 Gm28536 Thap4 Atg4b Dtymk Ing5 Gin1 Ppip5k2 Pam ENSMUSG00000099669 Rnf152 Gm17634 Relch Pign Zcchc2 Gm7160
Phlpp1 Gm20753 Kdsr Vps4b Rnu4atac ENSMUSG00000107722 Tfcp2l1 Ralb Gm27184 Tmem185b Ptpn4 Dbi 3110009E18Rik Steap3 Insig2 Gm37174 Ccdc93 Ddx18 Actr3 Nckap5 Mgat5 Acmsd Ccnt2 2900009J06Rik Rab3gap1
Zranb3 R3hdm1 Ubxn4 Mcm6 Dars1 Yod1 ENSMUSG00000086706 Mapkapk2 Rassf5 Pm20d1 Slc41a1 Nucks1 Slc45a3 Elk4 Cdk18 Gm29629 F730311O21Rik Dstyk Rbbp5 6030442K20Rik Mdm4 Gm29257 Ppp1r15b Gm26616 Snrpe
Zbed6 Zc3h11a Atp2b4 Btg2 Adora1 Tmem183a Adipor1 Klhl12 Gm37935 ENSMUSG00000101955 Kdm5b Ppp1r12b Arl8a Elf3 Ipo9 Nav1 Gpr25 Ddx59 9230116N13Rik ENSMUSG00000099337 Zfp281 Platr23 Nr5a2 Nek7 2310009B15Rik
Cfhr1 Cfhr3 Cfhr2 Cfh Cdc73 Glrx2 Uchl5 Ro60 Gm29170 Rgs2 Tpr Odr4 Ivns1abp ENSMUSG00000100954 Rnf2 Tsen15 Colgalt2 Arpc5 Rgl1 Lamc1 Dhx9 Gm29529 Rgs16 Rnasel Glul
Teddm2 Mir8114 Gm28286 A830008E24Rik Gm9530 Stx6 Xpr1 Cep350 ENSMUSG00000102833 Tor1aip1 Tor1aip2 Abl2 Fam20b Ralgps2 ENSMUSG00000101905 ENSMUSG00000049881 Rasal2 Sec16b 4930523C07Rik ENSMUSG00000104111 Mrps14 Cacybp 4933417C20Rik Rabgap1l Rc3h1
Serpinc1 Zbtb37 Gas5 Gm26224 Gm22357 Gm22489 Cenpl Dars2 Prdx6 Suco Pigc Gm38304 Mettl13 Vamp4 Prrc2c Fmo1 Gorab Kifap3 Scyl3 Mettl18 Firrm F5 Gm16548 Slc19a2 Atp1b1
Sft2d2 Mpc2 Dcaf6 Mpzl1 Creg1 Pou2f1 Gm26665 Tada1 Uck2 ENSMUSG00000102909 Tmco1 Aldh9a1 ENSMUSG00000095752 Mgst3 Rxrg Pbx1 Nuf2 Hsd17b7 3110045C21Rik Uap1 Gm37748 Gm6345 Nos1ap Atf6 ENSMUSG00000053925
Dusp12 Gm26620 Cfap126 Nr1i3 Tomm40l Apoa2 Ndufs2 B4galt3 Ppox Usp21 Ufc1 Dedd Usf1 F11r Alyref2 ENSMUSG00000091993 ENSMUSG00000094668 Pex19 Dcaf8 Igsf8 Pigm ENSMUSG00000104351 Dusp23 Crp Fh1
Kmo Opn3 Chml Sdccag8 Cep170 Gm37106 Adss2 Cox20 ENSMUSG00000086350 Hnrnpu Drc8 Tfb2m Cnst Ahctf1 ENSMUSG00000073486 Coq8a Psen2 Gm31728 Parp1 Acbd3 Sde2 Pycr2 Tmem63a Ephx1 Nvl
Cnih4 Wdr26 Lbr Srp9 Degs1 Trp53bp2 ENSMUSG00000073482 ENSMUSG00000102234 Aida Brox Dusp10 1700056E22Rik Hlx Mtarc1 C130074G19Rik Eprs1 ENSMUSG00000097261 Rrp15 ENSMUSG00000097784 Spata17 Gpatch2 Kctd3 Cenpf Smyd2 Prox1
Prox1os Angel2 Flvcr1 ENSMUSG00000097845 D730003I15Rik Ppp2r5a ENSMUSG00000103114 Gm37432 Lpgat1 Slc30a1 1700034H15Rik ENSMUSG00000097416 Traf5 Gm26879 Gm10516 Gm37055 Rcor3 Utp25 Irf6 A130010J15Rik Gm37650 Plxna2 A330023F24Rik Gm16897 Gm32250
Gm37027 Cr1l ENSMUSG00000099208 Plekhg1 Mthfd1l Akap12 Zbtb2 Rmnd1 Dcph1 Esr1 Fbxo5 Lrp11 Pcmt1 Lats1 Katna1 Ginm1 B430219N15Rik Ppil4 Zc3h12d Sash1 ENSMUSG00000112146 Fbxo30 ENSMUSG00000097007 Epm2a Utrn
Ltv1 Phactr2 Adat2 Pex3 Hivep2 ENSMUSG00000019865 Vta1 Cited2 Heca Ccdc28a ENSMUSG00000096977 Nhsl1 Tnfaip3 Ifngr1 Map7 4930405J17Rik Bclaf1 ENSMUSG00000069713 Ahi1 Hbs1l ENSMUSG00000037535 Gm48386 Gm5420 Sgk1 E030030I06Rik
Rps12 Gm23130 Enpp1 Med23 Arg1 ENSMUSG00000112758 Epb41l2 Smlr1 Gm29571 Ptprk Rnf146 Gm30698 Cenpw Hint3 Hey2 Rsph4a Rwdd1 Gm48045 Gm47485 Tspyl1 Tspyl4 Nt5dc1 Hdac2 ENSMUSG00000046463 Tube1
Fam229b Fyn Rev3l Traf3ip2os1 Slc60a2b ENSMUSG00000097890 Mfsd4b3-ps Slc60a2a Gm31992 Amd1 Cdk19 Ddo Wasf1 Cdc40 Zbtb24 Smpd2 Ppil6 Cep57l1 Sesn1 Armc2 1700016J18Rik Foxo3 Afg1l Snx3 Pdss2
Bend3 ENSMUSG00000111368 Mtres1 Crybg1 Atg5 Prep Ascc3 Nus1 Cep85l Gm47641 Asf1a Mcm9 Fam184a Man1a Gm16998 Smpdl3a Lims1 Ranbp2 Ccdc138 P4ha1 Pla2g12b Mcu ENSMUSG00000071280 Dnajb12 Ddit4
Anapc16 Ascc1 Psap Unc5b Pcbd1 Sgpl1 Pald1 Eif4ebp2 Lrrc20 Ppa1 Sar1a ENSMUSG00000112581 Tysnd1 Aifm2 Fam241b Tspan15 Supv3l1 4930507D05Rik Vps26a Kifbp ENSMUSG00000105203 Ddx21 Gm47257 Ddx50 Ccar1
Hnrnph3 Pbld2 Pbld1 Herc4 ENSMUSG00000045391 Sirt1 Dnajc12 Ctnna3 Reep3 Jmjd1c Nrbf2 Arid5b ENSMUSG00000112793 Cabcoco1 Rhobtb1 A930033H14Rik Cdk1 Tfam Cisd1 Ipmk Zwint Gnaz Bcr Specc1l Adora2a
Upb1 Snrpd3 Gucd1 Cabin1 Gstt3 Gm20441 Gstt2 Chchd10 Vpreb3 Zfp280b Pcnt Lss ENSMUSG00000085468 Ftcd Pcbp3 Gm35721 Slc19a1 Adarb1 Slx9 Pttg1ip Sumo3 Gm49325 Ube2g2 Cfap410 Pfkl
ENSMUSG00000112662 Gatd3a Pwp2 Trappc10 Agpat3 Gm47992 ENSMUSG00000112641 Rrp1 Cstb Pdxk Hacl2 2610008E11Rik Tpgs1 Cdc34 Bsg Gm25794 Ptbp1 E130317F20Rik Elane Med16 ENSMUSG00000095023 Wdr18 Abca7 Arhgap45 Polr2e
Gpx4 Sbno2 Stk11 Atp5f1d Midn Cirbp Fam174c Pwwp3a Ndufs7 Gamt Dazap1 Rps15 Pcsk4 Reep6 Mex3d Mbd3 Tcf3 ENSMUSG00000089228 Rexo1 Abhd17a Gm29093 Csnk1g2 Btbd2 Mob3a Izumo4
Ap3d1 Dot1l Sppl2b Lsm7 Timm13 Lmnb2 Gadd45b Gng7 Slc39a3 Sgta Map2k2 Zbtb7a Eef2 Dapk3 ENSMUSG00000053603 Zfr2 Apba3 Pip5k1c Cactin Tbxa2r Hmg20b Mfsd12 Fzr1 Dohh Nfic
Ncln Gna11 Tle5 Tle2 Gm15917 Tle6 Sirt6 BC024063 ENSMUSG00000112110 Uqcc6 Hcfc2 Nfyb Txnrd1 Gm38560 Nopchap1 Washc4 Appl2 Nuak1 Gm47962 Tcp11l2 Polr3b ENSMUSG00000097309 Cry1 Abtb3 Pwp1
Prdm4 Fbxo7 ENSMUSG00000097692 Syn3 Hsp90b1 Ttc41 ENSMUSG00000092686 ENSMUSG00000054027 Pah Gm30073 Nup37 Parpbp Gnptab Chpt1 Gas2l3 Bltp3b Ikbip Apaf1 Slc25a3 Nedd1 Cfap54 Cdk17 Hal Amdhd1 Ccdc38
Snrpf 4933408J17Rik Gm18391 Nr2c1 Ndufa12 Tmcc3 Cep83 Cep83os Gm48882 Socs2 5730420D15Rik Mrpl42 Ube2n Nudt4 Gm47719 Gm47718 Eea1 Gm6859 Atp2b1 Gm48761 Gm34574 ENSMUSG00000111923 Gm34921 Cep290 Tmtc3
Gm47956 Ccdc59 Mettl25 Lin7a Ppp1r12a Pawr Gm36283 Csrp2 Gm48851 Osbpl8 Bbs10 Phlda1 Gm30262 Tbc1d15 Rab21 ENSMUSG00000112301 Thap2 Zfc3h1 Ptprb Cnot2 Gm31593 Rab3ip ENSMUSG00000112627 Cct2 Frs2
Cpm Mdm2 Slc35e3 Nup107 Rap1b Saxo6 Dyrk2 Cand1 Helb Lemd3 Gns Xpot Kics2 Rxylt1 Mirlet7i ENSMUSG00000112237 Usp15 ENSMUSG00000099088 Gm4129 Gm47837 Slc16a7 Lrig3 Atp23 Ctdsp2 Cdk4
Tspan31 A730063M14Rik Agap2 Os9 Gm23664 B4galnt1 Slc26a10 Pip4k2c Dctn2 Mbd6 ENSMUSG00000092593 Ddit3 ENSMUSG00000092384 LOC139637967 Mars1 Inhbc Lrp1 Stat6 ENSMUSG00000040195 ENSMUSG00000087163 Rdh16 Rdh7 Naca Ptges3 Atp5f1b
ENSMUSG00000111947 Baz2a Gls2 Spryd4 Apon Apof Pan2 Cs Coq10a Nabp2 Rnf41 Smarcc2 Mir8105 Myl6 Myl6b Pa2g4 Rps26 Suox Rab5b Dgka Pym1 Dnajc14 Rdh5 Bloc1s1 Tmt1b
ENSMUSG00000081208 Eif4enif1 Drg1 Patz1 Rnf185 8430429K09Rik Morc2a Tug1 Tcn2 Pes1 Mtfp1 Sec14l2 Rnf215 Tbc1d10a Castor1 Mtmr3 Ascc2 Nf2 Nipsnap1 Ap1b1 Ewsr1 Rhbdd3 Kremen1 Znrf3 Gm11963
Xbp1 Ccdc117 Mrps24 Urgcp Ube2d-ps Dbnl Polm Gck Gm11967 Ykt6 Nudcd3 A730071L15Rik Ddx56 Ogdh Zmiz2 Ppia H2az2 Snora9 Snhg15 Tbrg4 Igfbp1 Hus1 Gm11992 Sun3 Fignl1
Ddc Sec61g Egfr Ppp3r1 Etaa1 ENSMUSG00000086468 ENSMUSG00000104244 Meis1 Actr2 Rab1a Cep68 Slc1a4 Sertad2 Aftph Peli1 Ugp2 Gm12043 Wdpcp Mdh1 Ehbp1 Tmem17 B3gnt2 ENSMUSG00000092626 Commd1 Commd1b
Cct4 Fam161a ENSMUSG00000085665 Xpo1 Usp34 Sanbr Pus10 Pex13 Rel ENSMUSG00000032985 Fancl Ccdc88a Prorsd1 ENSMUSG00000085165 Mtif2 Rps27a Clhc1 Rtn4 Eml6 Sptbn1 Asb3 Erlec1 ENSMUSG00000085772 Snrnp25 Nprl3
Npm1 Pank3 Mir103-1 Rars1 Mat2b Nudcd2 Hmmr Ccng1 Pttg1 Slu7 Pwwp2a Clint1 Lsm11 Med7 Timd2 Zfp62 Mgat1 Cnot6 Mapk9 Tbc1d9b Mrnip Mgat4b Gm26542 Maml1 Canx
Zfp354c Clk4 Msantd5l Phykpl Hnrnpab Nhp2 Rmnd5b N4bp3 D930048N14Rik Sec24a Sar1b Jade2 Xtbd1 Ube2b Gm12204 Cdkl3 Ppp2ca ENSMUSG00000093006 Skp1 Vdac1 9530068E07Rik Hspa4 Leap2 Uqcrq Shroom1
Gm74490 Kif3a A430108G06Rik Rad50 Mir7671 Slc22a5 Slc22a4 P4ha2 Fnip1 Rapgef6 Cdc42se2 Lyrm7 Hint1 Tnip1 Anxa6 Atox1 G3bp1 Mfap3 Fam114a2 Galnt10 Sap30l 2010001A14Rik Larp1 Cnot8 Zfp692
Zfp672 ENSMUSG00000087347 2810021J22Rik Zfp39 ENSMUSG00000086063 Rnf187 Trim17 H2ac25 H2bc26 ENSMUSG00000106175 Iba57 Guk1 Mrpl55 2610507I01Rik Arf1 Snap47 Jmjd4 Zkscan17 4933439C10Rik Mprip Pld6 Cops3 Pemt Rai1 4930412M03Rik
Srebf1 Gm12265 Gid4 Atpaf2 Llgl1 Mief2 Mir5100 Top3a Smcr8 Shmt1 Dhrs7b Tmem11 Usp22 Aldh3a2 Slc47a1 Gm45605 Mapk7 B9d1 ENSMUSG00000060808 Ulk2 Akap10 Zswim7 Ttc19 Ncor1 Cenpv
Snord49b Snord49a 2410006H16Rik Tvp23b Hs3st3b1 Cox10 ENSMUSG00000087497 Elac2 Map2k4 Zkscan6 Tmem220 Adprm Sco1 Usp43 ENSMUSG00000055134 Stx8 Cfap52 Myh10 Ndel1 Rpl26 Pfas Aurkb Borcs6 ENSMUSG00000072809 Snord118
Vamp2 Per1 Cntrob Trappc1 Kdm6bos Wrap53 Trp53 Fxr2 Mpdu1 Mir1934 Eif4a1 Senp3 Tnfsf13os Polr2a Plscr3 Pimreg Med31 4930563E22Rik Xaf1 Ggt6 Mybbp1a Ube2g1 Zzef1 Cyb5d2 Cluh
Pafah1b1 Mnt Mir6926 Tsr1 Sgsm2 Srr Smg6 Hic1 Mir132 Mir212 1700016P03Rik Dph1 Rpa1 Smyd4 Gm12336 Serpinf2 Mir22hg Prpf8 Rilp Slc43a2 Pitpna Inpp5k Crk Ywhae Rflnb
Dbil5 Gemin4 Glod4 Mrm3 Timm22 Abr Gosr1 Blmh Git1 Trp53i13 Taok1 Nufip2 Myo18a Pipox Phf12 Dhrs13 Dhrs13os Eral1 Fam222b Traf4 Nek8 Tlcd1 Rpl23a ENSMUSG00000065676 Bltp2
Gm3948 Spag5 Pigs Slc46a1 Vtn Poldip2 Vma12 Ift20 Tnfaip1 Gm17235 Nlk Lgals9 Wsb1 Gm44787 Nf1 Rab11fip4os2 ENSMUSG00000084969 Suz12 Crlf3 Atad5 Rnf135 Rhot1 Rhbdl3 5730455P16Rik Zfp207
Cdk5r1 Myo1d Tmem98 Cct6b Zfp830 Rffl Rad51d Nle1 Ap2b1 Rasl10b Taf15 Ccl9 Wfdc21 Ddx52 Dusp14 Tada2a Aatf Lhx1 Mrm1 Dhrs11 4930502E09Rik Ggnbp2 Myo19 Pigw Usp32
Appbp2 Appbp2os Bcas3 Bcas3os1 Brip1 Brip1os Med13 Rnft1 Cltc Dhx40 Scpep1 Coil Pctp Mmd Hlf Utp18 Mbtd1 Nme2 Spag9 B230206L02Rik Tob1 Luc7l3 Ankrd40 Rsad1 Acsf2
Lrrc59 Xylt2 Gm11542 Ppp1r9b Gm11513 Pdk2 Fam117a Gm11521 Spop Gm11522 Nxph3 Phb1 Phospho1 ENSMUSG00000085578 4833417C18Rik Ube2z Hoxb3 ENSMUSG00000075589 Snx11 Nfe2l1 Cdk5rap3 D030028A08Rik Pnpo Sp2 Scrn2
Mir7235 Kpnb1 Npepps Gm11592 Mrpl45 Socs7 Arhgap23 Epop ENSMUSG00000085586 ENSMUSG00000093004 Cisd3 Psmb3 Pip4k2b Mir8102 Snora21 Rpl23 Lasp1 Fbxl20 Med1 Cdk12 Mien1 Gm12352 Grb7 Psmd3 Med24
Nr1d1 Msl1 Gm12359 Casc3 Wipf2 Cdc6 ENSMUSG00000064491 Rara Top2a Igfbp4 Smarce1 Krt10 Krt23 Eif1 ENSMUSG00000091478 Jup Odad4 Nkiras2 Stat5b Stat5a Coasy Mlx Psmc3ip Retreg3 Tubg1
Plekhh3 Wnk4 Coa3 Cntd1 Becn1 Psme3 Gm11618 ENSMUSG00000076227 ENSMUSG00000082478 G6pc1 Gm52986 Rundc1 Gm27029 Ptges3l Rpl27 Rnd2 Nbr1 Brca1 Arl4d Dhx8 Dusp3 Cfap97d1 Nags ENSMUSG00000087339 Tmem101
G6pc3 Hdac5 Mir8101 Tmub2 Atxn7l3 Ubtf Rundc3a Mir6930 Slc25a39 ENSMUSG00000081677 Gpatch8 Eftud2 Dnaaf19 Dcakd Nmt1 Hexim2 Map3k14 ENSMUSG00000078635 Arhgap27 Plekhm1 Gosr2 C130046K22Rik Arf2 Kansl1 Cdc27
Myl4 Tlk2 ENSMUSG00000099681 Tanc2 Taco1 ENSMUSG00000085255 Strada Smarcd2 Tcam1 Ern1 Snord104 Gm22711 ENSMUSG00000105884 Tex2 Polg2 Cep95 Ddx5 Kpna2 1810010H24Rik Bptf Nol11 Gm11714 Psmd12 Prkca Cep112
ENSMUSG00000099630 Gna13 Gm11696 Amz2 Arsg Wipi1 Prkar1a Fam20a Abca6 Abca5 Sox9 Mtnap1 Vcf1 Ttyh2 Gprc5c Nherf1 Nat9 Slc38a12 Fdxr Fads6 Cdr2l Kctd2 Atp5pd Mir3968 Armc7
Sumo2 Nup85 Gga3 Mrps7 Slc25a19 Grb2 Tmem94 Tsen54 Myo15b Recql5 Sap30bp H3f3b Unk Trim65 Mrpl38 Fbf1 Acox1 Ten1 Srp68 Rnf157 Ubald2 Prpsap1 Ube2o Rhbdf2 Snhg16
Snord1c ENSMUSG00000098792 Jmjd6 Mettl23 Mfsd11 Srsf2 Snhg20 ENSMUSG00000088529 Mir6516 Sec14l1 Septin9 Tnrc6c Tmc6 Syngr2 Gm20708 Birc5 ENSMUSG00000085434 Socs3 Cyth1 Usp36 Cant1 Engase Gm11748 Cbx2 Cbx8
Cbx4 ENSMUSG00000085548 Gm11752 Gaa Eif4a3 Mir1932 Rnf213 Endov A930037H05Rik Chmp6 Gm11766 Baiap2 Gm11767 Aatk Cep131 Tepsin Ndufaf8 Slc38a10 ENSMUSG00000085636 Gm11770 ENSMUSG00000043993 Bahcc1 ENSMUSG00000085501 0610009L18Rik Actg1
Faap100 Nploc4 Mrpl12 Slc25a10 ENSMUSG00000086929 Gcgr ENSMUSG00000084983 Mcrip1 P4hb Arhgdia ENSMUSG00000102881 Alyref Anapc11 Pcyt2 Sirt7 Mir6936 Mafg Notum ENSMUSG00000053613 Aspscr1 Cenpx Lrrc45 Dcxr Gps1 Rfng
Dus1l Fasn Gm11773 Ccdc57 Csnk1d Ogfod3 Hexd Foxk2 Rab40b Fn3k Tbcd Qtgal Metrnl Rab10os Rab10 Kif3c Asxl2 1110002L01Rik Dtnb Dnmt3a Dnajc27 Ncoa1 Itsn2 Gm3625 Sf3b6
Wdcp Ubxn2a Atad2b Apob Ldah ENSMUSG00000112694 Hs1bp3 Gm48076 Rhob Pum2 Laptm4a Ttc32 Smc6 Gen1 Rad51ap2 ENSMUSG00000097627 Ddx1 Nbas Mir6387 Trib2 ENSMUSG00000097580 Lpin1 Rock2 Pdia6 Nol10
ENSMUSG00000114024 Odc1 Gm49326 Adam17 Gm49586 Ywhaq Gm4419 Grhl1 Klf11 Id2 ENSMUSG00000113616 Rps7 Rnaseh1 Adi1 Tmem18 Dld Dus4l Cog5 Hbp1 Gm18726 Gm19056 Gm18622 Sypl1 4933406C10Rik Atxn7l1
F730043M19Rik Snx13 Ahr Gm48236 Bzw2 Ankmy2 Etv1 Arl4a Arl4aos Ifrd1 Gm7008 Mir1938 Dock4 Zfp277 Immp2l Dnajb9 Mir5627 Pnpla8 Gm47096 Stxbp6 G2e3 Scfd1 Strn3 Hectd1 Gm47431
Arhgap5 ENSMUSG00000064489 Egln3 ENSMUSG00000114047 Sptssa Eapp ENSMUSG00000096349 Cfl2 ENSMUSG00000113209 Mettl28 Srp54a Ppp2r3c Prorp Psma6 Nfkbia Ralgapa1 ENSMUSG00000046747 ENSMUSG00000092949 Brms1l Slc25a21 Mipol1 Prps1l3 Sec23a Gemin2 Gm22973
Trappc6b Rpl21-ps3 Mia2 Fbxo33 Gm527 Klhl28 Togaram1 Prpf39 Fkbp3 Mis18bp1 Rps29 ENSMUSG00000099021 ENSMUSG00000105788 ENSMUSG00000106279 Mgat2 Rpl36al 9330151L19Rik Gm49383 Klhdc2 Nemf Arf6 ENSMUSG00000052673 L2hgdh Dmac2l Cdkl1
ENSMUSG00000020992 Atl1 Map4k5 Sav1 Nin Gm48695 Pygl F730035M05Rik Frmd6 ENSMUSG00000113900 Actr10 Psma3 Tomm20l 4930404H11Rik Daam1 Gpr135 Pcnx4 ENSMUSG00000113143 Dhrs7l Dhrs7 Ppm1a Mnat1 Trmt5 Slc38a6 D830013O20Rik
Prkch Hif1a Ppp2r5e Wdr89 Sgpp1 Syne2 Zbtb1 Zbtb25 Plekhg3 Mir5135 AI463170 Fut8 ENSMUSG00000112150 Gphn Gm48226 Pals1 Atp6v1d Eif2s1 9230116L04Rik Rad51b Zfyve26 Zfp36l1 ENSMUSG00000097729 Actn1 Gm47766
Dcaf5 Erh Slc39a9 Susd6 Gm47941 Srsf5 ENSMUSG00000112880 Slc10a1 Smoc1 S2bpcox16 Synj2bp Gm17191 ENSMUSG00000091947 Med6 Dpf3 Dcaf4 Zfyve1 Gm29361 Psen1 Numb Acot4 ENSMUSG00000113475 Acot3 Mideas Ptgr2
Zfp410 Gm47484 Entpd5 Bbof1 Rnf113a2 Aldh6a1 Lin52 Abcd4 Fcf1 Arel1 Ylpm1 Dlst Nek9 Tmed10 Gm47819 Flvcr2 Ttll5 Erg28 Irf2bpl Cipc Gm6566 Gstz1 Ahsa1 Vipas39 ENSMUSG00000106561
Sptlc2 Gm8557 Adck1 Gm5655 Sel1l Galc Gm47439 Kcnk10 Spata7 Zc3h14 Eml5 Foxn3 1700064M15Rik Efcab11 Tdp1 Psmc1 Gm48296 Rps6ka5 Ppp4r3a D130020L05Rik Tc2n Trip11 ENSMUSG00000093579 Atxn3 Cpsf2
Ndufb1 Golga5 Mir1936 Lyset Moap1 Ubr7 Gm20604 Gon7 Gm28051 Btbd7 Otub2 Ifi27 Ppp4r4 Serpina6 Serpina1b Serpina1c Serpina11 Dicer1 Syne3 Glrx5 ENSMUSG00000113722 Vrk1 Ccnk Setd3 Cyp46a1
Yy1 Gm34220 Slc25a29 Mir345 Slc25a47 Wars1 Wdr25 Gm34667 Gm47187 Ppp2r5c Gm19605 Dync1h1 Gm35558 Hsp90aa1 Wdr20 Zfp839 Tecpr2 Cinp Gm48405 Ankrd9 Rcor1 Gm48632 Traf3 Cdc42bpb Eif5
Mark3 2810029C07Rik Trmt61a Coa8 Bag5 Gm15996 Zfyve21 Xrcc3 Ppp1r13b Atp5mj Mir3073a Mir3073b Mir203 Kif26a A530016L24Rik Siva1 ENSMUSG00000103898 Cep170b Clba1 Cdca4 Btbd6 Brf1 9230104M06Rik Pacs2 Tedc1
Zfp386 Esyt2 Gm48079 Rapgef5 Sp4 Gdi2 Tasor2 Net1 Akr1e1 ENSMUSG00000094772 Klf6 Pitrm1 Idi1 Gm48574 Gtpbp4 Larp4b Lgals8 Gm30239 Ero1b Lyst B3galnt2 Ggps1 Arid4b Psma2 Mrpl32
AW209491 Inhba Mplkip Sugct Cdk13 Rala ENSMUSG00000113528 Zscan12 Zkscan3 Zscan26 Nkapl H2bc22 H2ac22 ENSMUSG00000106281 H2bc12 H2ac12 ENSMUSG00000104608 H2bc11 H2ac11 ENSMUSG00000105433 Abt1 ENSMUSG00000104750 H4c8 Gm11335 H3c7
H2bc9 H3c6 H2bc7 H2ac7 ENSMUSG00000105924 H4c4 Hfe H1f2 H4c2 ENSMUSG00000075029 H4c1 Carmil1 Cmah Gmnn BC005537 Acot13 Tdp2 Gpld1 Mrs2 Sox4 Cdkal1 E2f3 Uqcrfs1 Exoc2 ENSMUSG00000056257
Wrnip1 Serpinb9 Nqo2 Ripk1 Serpinb6a Bphl Tubb2a Pxdc1 Gm15908 Fam50b Prpf4b ENSMUSG00000113170 Eci2 Cdyl Rpp40 Gm48746 Ppp1r3g Fars2 Lyrm4 Gm29458 ENSMUSG00000114828 ENSMUSG00000114732 Gm46411 Ssr1 Riok1
Cage1 Dsp ENSMUSG00000103789 ENSMUSG00000114525 Txndc5 Eef1e1 Slc35b3 ENSMUSG00000096932 Gm47348 Gm47061 Gcnt2 Pak1ip1 A730081D07Rik Tmem14c Elovl2 Rps17-ps1 ENSMUSG00000114247 Smim13 Tmem170b ENSMUSG00000100071 Hivep1 Tbc1d7 Nol7 Ranbp9 Gm47683
Mcur1 Dtnbp1 Mylip 5033430I15Rik Atxn1 Nup153 Kif13a Nhlrc1 Tpmt Kdm1b Dek ENSMUSG00000114681 Rnf144b Id4 ENSMUSG00000097375 Fam120a Ninj1 Bicd2 Ippk Cenpp Nol8 Iars1 ENSMUSG00000113888 Spin1 Cks2
Gadd45g Gm37872 ENSMUSG00000113399 Auh Nfil3 Sptlc1 Sfxn1 Thoc3 4833439L19Rik Arl10 Faf2 Rnf44 Tspan17 Uimc1 Zfp346 Fgfr4 Nsd1 Rab24 Lman2 Tmed9 B4galt7 Ddx46 B230219D22Rik Pcbd2 Macroh2a1
Slc25a48 Fbxl21 Smad5 ENSMUSG00000098328 ENSMUSG00000098614 ENSMUSG00000098732 Hnrnpa0 Idnk Gm48295 Ubqln1 Gkap1 Kif27 Hnrnpk Rmi1 Rpl13-ps2 ENSMUSG00000021557 ENSMUSG00000114526 Naa35 Isca1 ENSMUSG00000089875 Gas1 Gm48488 Dapk1 Ctla2b Gm49392
ENSMUSG00000076246 Zfp935 Fbp1 Gm47585 Ptch1 ENSMUSG00000102282 Ercc6l2 Zfp367 Gm47513 Habp4 Cdc14b 1810034E14Rik Prxl2c Ctsl Cdk20 ENSMUSG00000113696 ENSMUSG00000110393 Uqcrb Ramacl Ptdss1 Mterf3 Gm28557 Zfp874b Zfp729b ENSMUSG00000044081
Zfp65 Fastkd3 Mtrr Tent4a Srd5a1 Nsun2 Ube2ql1 Ice1 Ndufs6 Mrpl36 Clptm1l Tert Slc12a7 Trip13 Brd9 Sdha Ccdc127 Gm47467 Gm5626 Erap1 Ell2 ENSMUSG00000114125 Glrx Rfesd Arsk
Skic3 Arb2a Nr2f1os 9330111N05Rik Gm4211 Lysmd3 Polr3g Mblac2 Cetn3 ENSMUSG00000097793 Tmem161b A230107N01Rik Ccnh Rps23 Atg10 Ssbp2 Acot12 4833422C13Rik Zcchc9 Msh3 Dhfr Fam151b Zfyve16 Serinc5 Mtx3
Tent2 Homer1 Jmy Bhmt Dmgdh Bhmt2 Arsb Gm47210 Scamp1 F2r Iqgap2 Polk Cert1 Gm48133 Hmgcr Gcnt4 Gfm2 Nsa2 Hexb Ankra2 Utp15 Btf3 Gm9828 Tmem171 Fcho2
Tnpo1 Gm807 Mccc2 Gtf2h2 Ocln Rad17 ENSMUSG00000052293 ENSMUSG00000078941 Cdk7 Kdg4 Cenph Slc30a5 Gm54655 Srek1 Nln Sgtb Adamts6 ENSMUSG00000042590 Dimt1 Kif2a 3830408C21Rik Zswim6 Smim15 Ercc8 Ndufaf2
Elovl7 Depdc1b ENSMUSG00000090358 Plk2 Gpbp1 Gm15287 Gm15324 Gm15322 Gm48879 Il6st Gm47850 Plpp1 Mtrex Dhx29 Ccno Snx18 Arl15 Ndufs4 Mocs2 Pelo Mrps30 ENSMUSG00000097411 Nnt ENSMUSG00000116207 Tmem267
3110070M22Rik Hmgcs1 Flnb Abhd6 Rpp14 Pxk Pdhb Kctd6 Acox2 Fhit ENSMUSG00000089785 Ptprg Atxn7 Thoc7 Psmd6 Il3ra Slc4a7 Oxsm Gm47794 Ngly1 Top2b Gm48163 Rarb Gm48162 Gm48312
Thrb Nr1d2 Rpl15 Nkiras1 Ube2e1 Ube2e2 Nid2 Rtraf Saysd1 Ecd Fam149b Mrps16 Anxa7 Ppp3cb 1810062O18Rik Usp54 ENSMUSG00000099966 Sec24c Chchd1 ENSMUSG00000097577 Zswim8 Ndst2 Vcl Ap3m1 Adk
Kat6b Samd8 Vdac2 Comtd1 A430057M04Rik Polr3a Rps24 Gm32307 Zmiz1 Gm47920 Ppif Zcchc24 Anxa11 Slmap Dennd6a Arf4 ENSMUSG00000090861 Pde12 ENSMUSG00000096052 Mir7672 Appl1 Arhgef3 Tasor Ccdc66 Erc2
Wnt5a Gm35164 Selenok Actr8 Il17rb Chdh Tkt Prkcd Rft1 Sfmbt1 Stimate Itih4 Itih3 Nek4 Glt8d1 Spcs1 Pbrm1 Gnl3 Nt5dc2 Stab1 Nisch Bap1 Phf7 Sh3bp5 Eaf1
Mettl6 Hacl1 Btd Gm49387 Ankrd28 Dph3 Oxnad1 Ncoa4 Ercc6 Glud1 Shld2 Fam25a Ldb3 Gm49024 Wapl ENSMUSG00000115007 Ccser2 Ghitm Tspan14 Prxl2a Mat1a Mbl1 Txndc16 Gpr137c Ero1a
Psmc6 Styx Gnpnat1 Ddhd1 Mir5131 Gm15222 Cnih1 Gm48933 ENSMUSG00000115100 Wdhd1 Socs4 Gm49150 Mapk1ip1l ENSMUSG00000114977 Dlgap5 Fbxo34 Atg14 Ktn1 Gm49310 Ap5m1 Exoc5 Naa30 Ttc5 Tep1 Gm26782
Pip4p1 Gm49342 Pnp Rnase10 Rnase4 Ang Rnase2a Mettl17 Ndrg2 Gm49076 Arhgef40 Zfp219 Gm49086 Gm49256 Supt16 ENSMUSG00000097533 Chd8 Gm43766 Tox4 Rab2b Mettl3 Oxa1l Slc7a7 Mmp14 Lrp10
ENSMUSG00000115767 Prmt5 Haus4 Ajuba Homez Ppp1r3e Pabpn1 Zfhx2 Dhrs4 Psme1 Emc9 Rnf31 Psme2 Irf9 Ipo4 Tm9sf1 Gm49747 Mdp1 Tinf2 Gm49067 Tgm1 Dhrs1 Nop9 Cideb Cbln3
Khnyn Sdr39u1 Parp4 Cpap Gm16573 Mphosph8 Btf3-ps18 Zmym5 2410022M11Rik Zmym2 Gjb2 Ift88 Eef1akmt1 1700039M10Rik Xpo4 Lats2 Gm49361 Sap18 Mir3077 Ska3 Mrpl57 Zdhhc20 Micu2 ENSMUSG00000097303 Fgf9
Rcbtb1 Cab39l Setdb2 Cdadc1 Spata13 Sacs Kpna3 Spryd7 Trim13 Dleu2 ENSMUSG00000097997 ENSMUSG00000098626 ENSMUSG00000102151 Gm37820 Fam124a Ints6 Wdfy2 Mir8098 Ctsb Fdft1 Gata4 Xkr6 Pinx1 Sox7 Kif13b
Hmbox1 Ints9 Extl3 Zfp395 Pbk Ccdc25 Gulo Ephx2 Chrna2 Ptk2b Dpysl2 Gm5464 Bnip3l Kctd9 Cdca2 Dock5 Chmp7 Rhobtb2 ENSMUSG00000114446 Ccar2 Sorbs3 Gm49417 Slc39a14 Polr3d Mir320
Bmp1 Reep4 Nudt18 Fhip2b Dmtn Xpo7 Fndc3a Rcbtb2 Rb1 Itm2b Med4 Sucla2 Lrch1 Lrrc63 Lcp1 Zc3h13 Cog3 Slc25a30 Gm48931 Tpt1 Gm4285 Gtf2f2 Gpalpp1 Nufip1 1700108F19Rik
Ccdc122 Lacc1 Akap11 Dgkh Vwa8 Naa16 Kbtbd7 Wbp4 Elf1 Sugt1 Pcdh17 Diaph3 Tdrd3 Bora Mzt1 Pibf1 Dis3 Klf5 Klf12 Gm41231 ENSMUSG00000115821 Tbc1d4 Uchl3 Lmo7 Mir5130
Kctd12 Cln5 Fbxl3 Obi1 Rbm26 Ndfip2 Mir17hg Gpc5 Gpr180 Dnajc3 Rap2a Ipo5 Farp1 Stk24 Dock9 Ubac2 ENSMUSG00000102112 Tm9sf2 ENSMUSG00000085615 Zic5 Pcca Ggact 4930594M22Rik Tmtc4 Selenop
Ghr Rimoc1 Gm2093 Ttc33 ENSMUSG00000087532 C9 Rictor Lifr Cplane1 Nadk2 Lmbrd2 Skp2 Ugt3a2 Ugt3a1 Capsl Prlr Dnajc21 Rai14 4930556M19Rik Amacr Tars1 Sub1 Mtmr12 Drosha 6030458C11Rik
Retreg1 Ank Otulin Otulinl Trio Dap Ankrd33b Gm49300 Ropn1l Gm49208 Marchf6 Cmbl Cct5 Atpsckmt Sdc2 Gm49091 Mtdh Laptm4b Rpl30 ENSMUSG00000115685 Stk3 Osr2 Cox6c Fbxo43 Polr2k
Rnf19a Ankrd46 Pabpc1 Ywhaz Gm34529 Zfp706 Gm26766 Ubr5 Gm49312 Klf10 Azin1 Gm49077 Atp6v1c1 Slc25a32 Dcaf13 ENSMUSG00000084562 Dpys Oxr1 ENSMUSG00000097232 Eif3e Emc2 Gm10373 Ebag9 Eif3h Rad21
Med30 Ext1 Gm26684 Deptor Zhx2 9130401M01Rik Zhx1 Gm29394 Atad2 Ntaq1 Fbxo32 Gm15943 Fam91a1 Tmem65 Rnf139 Gm49356 Ndufb9 Tatdn1 Mtss1 Sqle Washc5 Nsmce2 Lratd2 ENSMUSG00000097493 Myc
Cyrib Asap1 Phf20l1 Ndrg1 ENSMUSG00000091412 St3gal1 Zfat ENSMUSG00000093387 Chrac1 Dennd3 ENSMUSG00000099958 Ptp4a3 ENSMUSG00000100880 Ly6g2 Gm3454 ENSMUSG00000102028 9030619P08Rik Zfp41 Mafa Zc3h3 Gsdmd Naprt Eef1d Tigd5 Pycr3
Zfp623 Ccdc166 Mapk15 Scrib ENSMUSG00000115332 Plec Grina Oplah Exosc4 Gpaa1 Cyc1 Mroh1 Dgat1 Fbxl6 Slc52a2 Adck5 Cpsf1 Slc39a4 Vps28 Tonsl Zftraf1 Gpt Slc33a2 Lrrc14 Recql4
C030006K11Rik Arhgap39 Commd5 Rpl8 1110038F14Rik Rbfox2 Myh9 Txn2 Eif3d Gm26329 Tst Mpst Tmprss6 Gm36738 Card10 Cdc42ep1 Gga1 ENSMUSG00000084864 Pdxp Lgals1 Nol12 Triobp Gm10865 H1f0 Gm49544
Gcat Ankrd54 Tmem184b Ddx17 Cby1 Fam227a Josd1 Sun2 Gm16576 Dnal4 Rpl3 ENSMUSG00000105167 Tab1 Mief1 Atf4 Tnrc6b Adsl 8430426J06Rik Xpnpep3 St13 Rbx1 Ep300 ENSMUSG00000080527 ENSMUSG00000103520 Zc3h7b
Tef Gm17597 Tob2 Gm49476 Aco2 Phf5a Polr3h Pmm1 Xrcc6 Desi1 Snu13 Ccdc134 Srebf2 Gm49502 Cenpm Smdt1 Naga Ndufa6 Cyp2d10 ENSMUSG00000098722 Gm19267 ENSMUSG00000116325 Gm49421 Gm49419 Cyp2d9
ENSMUSG00000099086 ENSMUSG00000098867 ENSMUSG00000118516 Cyp2d38-ps Cyp2d40 Cyp2d41-ps ENSMUSG00000098695 Cyp2d26 Gm20324 Gm29019 Rrp7a Poldip3 Rnu12 Cyb5r3 Gm49463 Arfgap3 ENSMUSG00000075511 Pacsin2 Bik Pnpla3 Mir6392 Samm50 Nup50 5031439G07Rik Siral2
